Organism: Caenorhabditis elegans
Source: Alliance of Genome Resources disease annotations
Evidence codes: IEA electronic annotation

Associated genes (1):
- F11E6.8 (Protein kinase domain-containing protein;Serine-threonine/tyrosine-protein kinase catalytic domain-containing protein): implicated via orthology, IEA based on MET (Hsa)

Disease: autosomal recessive nonsyndromic deafness 97
An autosomal recessive nonsyndromic deafness that has material basis in mutation in the MET gene on chromosome 7q31.
Identifier: DOID:0110539
Synonyms: autosomal recessive deafness 97; AUTOSOMAL RECESSIVE NONSYNDROMIC HEARING LOSS 97; DFNB97
Parent terms: is a autosomal recessive nonsyndromic deafness
